Organism: Homo sapiens
Source: Harmonizome dataset HPO Gene-Disease Associations
Set type: phenotype
Association: gene-phenotype associations by mapping disease genes to disease phenotypes
Measurement: association by data aggregation

Genes (77):
- AMER1 (APC membrane recruitment protein 1)
- ANTXR1 (ANTXR cell adhesion molecule 1)
- ARID1A (AT-rich interaction domain 1A)
- ARID1B (AT-rich interaction domain 1B)
- ATP7A (ATPase copper transporting alpha)
- B4GALT7 (beta-1,4-galactosyltransferase 7)
- BANF1 (barrier to autointegration nuclear assembly factor 1)
- BCOR (BCL6 corepressor)
- CDC6 (cell division cycle 6)
- CDT1 (chromatin licensing and DNA replication factor 1)
- CHRNG (cholinergic receptor nicotinic gamma subunit)
- COL11A1 (collagen type XI alpha 1 chain)
- CTSK (cathepsin K)
- DCHS1 (dachsous cadherin-related 1)
- DYNC2H1 (dynein cytoplasmic 2 heavy chain 1)
- DYNC2I1 (dynein 2 intermediate chain 1)
- DYNC2I2 (dynein 2 intermediate chain 2)
- EFNB1 (ephrin B1)
- EYA1 (EYA transcriptional coactivator and phosphatase 1)
- FAM111A (FAM111 trypsin like peptidase A)
- FAT4 (FAT atypical cadherin 4)
- FGFR1 (fibroblast growth factor receptor 1)
- FGFR2 (fibroblast growth factor receptor 2)
- FGFR3 (fibroblast growth factor receptor 3)
- FIG4 (FIG4 phosphoinositide 5-phosphatase)
- FKBP10 (FKBP prolyl isomerase 10)
- FLNA (filamin A)
- GJA1 (gap junction protein alpha 1)
- GLI3 (GLI family zinc finger 3)
- HOXD13 (homeobox D13)
- HPGD (15-hydroxyprostaglandin dehydrogenase)
- IDUA (alpha-L-iduronidase)
- IFT140 (intraflagellar transport 140)
- IFT172 (intraflagellar transport 172)
- IFT80 (intraflagellar transport 80)
- KIF7 (kinesin family member 7)
- LBR (lamin B receptor)
- LMNA (lamin A/C)
- LRP5 (LDL receptor related protein 5)
- MSX2 (msh homeobox 2)
- NAA10 (N-alpha-acetyltransferase 10, NatA catalytic subunit)
- NSDHL (NAD(P) dependent 3-beta-hydroxysteroid dehydrogenase NSDHL)
- ORC1 (origin recognition complex subunit 1)
- ORC4 (origin recognition complex subunit 4)
- ORC6 (origin recognition complex subunit 6)
- PAX1 (paired box 1)
- PCNT (pericentrin)
- PIGL (phosphatidylinositol glycan anchor biosynthesis class L)
- PORCN (porcupine O-acyltransferase)
- PTDSS1 (phosphatidylserine synthase 1)
- PTH1R (parathyroid hormone 1 receptor)
- RBM8A (RNA binding motif protein 8A)
- RNU4ATAC (RNA, U4atac small nuclear)
- RUNX2 (RUNX family transcription factor 2)
- SALL4 (spalt like transcription factor 4)
- SCARF2 (scavenger receptor class F member 2)
- SETBP1 (SET binding protein 1)
- SKI (SKI proto-oncogene)
- SLC26A2 (solute carrier family 26 member 2)
- SLC35D1 (solute carrier family 35 member D1)
- SMARCA4 (SWI/SNF related BAF chromatin remodeling complex subunit ATPase 4)
- SMARCB1 (SWI/SNF related BAF chromatin remodeling complex subunit B1)
- SMARCE1 (SWI/SNF related BAF chromatin remodeling complex subunit E1)
- SOST (sclerostin)
- SOX11 (SRY-box transcription factor 11)
- SRCAP (Snf2 related CREBBP activator protein)
- TBCE (tubulin folding cofactor E)
- TBX15 (T-box transcription factor 15)
- TBX3 (T-box transcription factor 3)
- TNFRSF11B (TNF receptor superfamily member 11b)
- TRIP11 (thyroid hormone receptor interactor 11)
- TRPV4 (transient receptor potential cation channel subfamily V member 4)
- TTC21B (tetratricopeptide repeat domain 21B)
- WDR19 (WD repeat domain 19)
- WNT7A (Wnt family member 7A)
- XYLT1 (xylosyltransferase 1)
- ZMPSTE24 (zinc metallopeptidase STE24)

Gene set: abnormality of the clavicle
Any abnormality of the clavicles (collar bones). (Human Phenotype Ontology, HP_0000889)
Link: http://compbio.charite.de/hpoweb/showterm?id=HP:0000889
